CACFD1 (Homo sapiens): relations recorded in MSigDB transcription factor motif sets

CACFD1 has its expression controlled by LEF1; POU3F2.